# Transaldolase Deficiency

Organism: Homo sapiens
Source: Rat Genome Database disease ontology annotations
Evidence codes: EXP inferred from experiment; IAGP association of genotype and phenotype

Transaldolase deficiency is a rare inborn error of pentose metabolism. Typical features include intrauterine growth restriction, triangular vase, loose wrinkly skin at birth, and development of progressive liver failure. Transaldolase deficiency is caused by homozygous or compound heterozygous mutation in the TALDO1 gene on chromosome 11p15. (OMIM)

Genes annotated directly (1):
- TALDO1 (transaldolase 1): EXP from CTD; IAGP from ClinVar; IAGP from OMIM; 4 more

Identifier: DOID:9000356
Synonyms: DEFICIENCY OF TRANSALDOLASE; Eyaid syndrome; TALDO1-RELATED CONDITION; TALDO1-RELATED DISORDERS; TALDO deficiency
Parent terms: is a carbohydrate metabolic disorder
